microRNA set: Acute Myocardial Infarction
Species: Homo sapiens
Database: miEAA, HMDD precursor

microRNAs (31):
- hsa-mir-106b
- hsa-mir-122
- hsa-mir-126
- hsa-mir-1291
- hsa-mir-133b
- hsa-mir-134
- hsa-mir-145
- hsa-mir-148b
- hsa-mir-150
- hsa-mir-155
- hsa-mir-181a-2
- hsa-mir-191
- hsa-mir-19a
- hsa-mir-204
- hsa-mir-208a
- hsa-mir-208b
- hsa-mir-21
- hsa-mir-210
- hsa-mir-214
- hsa-mir-221
- hsa-mir-26b
- hsa-mir-30d
- hsa-mir-328
- hsa-mir-34a
- hsa-mir-380
- hsa-mir-423
- hsa-mir-486-1
- hsa-mir-497
- hsa-mir-499a
- hsa-mir-663b
- hsa-mir-99a
